# reed

Organism: Homo sapiens
Source: Harmonizome dataset GeneRIF Biological Term Annotations
Set type: biological term
Association: gene-biological term associations from literature-supported statements describing functions of genes
Measurement: association by literature curation

Genes (10):
TNFRSF8, CDKN2A, NFKB2, TBX21, GATA3, STAT5A, NFKBIE, MDM2, LTA, BRAF
